Organism: Mus musculus (genes given as human orthologs)
Source: Harmonizome dataset MPO Gene-Phenotype Associations
Set type: phenotype
Association: gene-phenotype associations from phenotyping studies of knockout mice
Measurement: association by various assays depending on phenotype

Genes (133):
- ABCA1 (ATP binding cassette subfamily A member 1)
- ABCA7 (ATP binding cassette subfamily A member 7)
- ABCC6 (ATP binding cassette subfamily C member 6)
- ACADS (acyl-CoA dehydrogenase short chain)
- ACOT11 (acyl-CoA thioesterase 11)
- ACTB (actin beta)
- ADGRF5 (adhesion G protein-coupled receptor F5)
- ADIPOR2 (adiponectin receptor 2)
- ADORA2B (adenosine A2b receptor)
- AHCYL1 (adenosylhomocysteinase like 1)
- AKAP9 (A-kinase anchoring protein 9)
- ALMS1 (ALMS1 centrosome and basal body associated protein)
- ANGPTL3 (angiopoietin like 3)
- ANGPTL4 (angiopoietin like 4)
- AP2A2 (adaptor related protein complex 2 subunit alpha 2)
- APOA1 (apolipoprotein A1)
- APOA2 (apolipoprotein A2)
- APOA4 (apolipoprotein A4)
- APOB (apolipoprotein B)
- APOBEC1 (apolipoprotein B mRNA editing enzyme catalytic subunit 1)
- APOC3 (apolipoprotein C3)
- APOE (apolipoprotein E)
- APOF (apolipoprotein F)
- APOM (apolipoprotein M)
- ARSK (arylsulfatase family member K)
- ASNS (asparagine synthetase (glutamine-hydrolyzing))
- ASPM (assembly factor for spindle microtubules)
- BAG3 (BAG cochaperone 3)
- BBS4 (Bardet-Biedl syndrome 4)
- BBS5 (Bardet-Biedl syndrome 5)
- BHMT (betaine--homocysteine S-methyltransferase)
- BSCL2 (BSCL2 lipid droplet biogenesis associated, seipin)
- CACNG3 (calcium voltage-gated channel auxiliary subunit gamma 3)
- CBX6 (chromobox 6)
- CD36 (CD36 molecule (CD36 blood group))
- CDH23 (cadherin related 23)
- CEBPA (CCAAT enhancer binding protein alpha)
- CLPS (colipase)
- CPE (carboxypeptidase E)
- CSPG4 (chondroitin sulfate proteoglycan 4)
- CYP19A1 (cytochrome P450 family 19 subfamily A member 1)
- DBN1 (drebrin 1)
- DIXDC1 (DIX domain containing 1)
- DLG2 (discs large MAGUK scaffold protein 2)
- DNAJC5G (DnaJ heat shock protein family (Hsp40) member C5 gamma)
- ELMOD1 (ELMO domain containing 1)
- ESR1 (estrogen receptor 1)
- FABP3 (fatty acid binding protein 3)
- FAM117B (family with sequence similarity 117 member B)
- FFAR4 (free fatty acid receptor 4)
- FGF10 (fibroblast growth factor 10)
- FGL1 (fibrinogen like 1)
- FOXA1 (forkhead box A1)
- FTO (FTO alpha-ketoglutarate dependent dioxygenase)
- GHR (growth hormone receptor)
- GHRHR (growth hormone releasing hormone receptor)
- GIT2 (GIT ArfGAP 2)
- GPAM (glycerol-3-phosphate acyltransferase, mitochondrial)
- GPIHBP1 (glycosylphosphatidylinositol anchored high density lipoprotein binding protein 1)
- GPR12 (G protein-coupled receptor 12)
- HIF1AN (hypoxia inducible factor 1 subunit alpha inhibitor)
- HPN (hepsin)
- HSD11B1 (hydroxysteroid 11-beta dehydrogenase 1)
- IRS1 (insulin receptor substrate 1)
- IRS2 (insulin receptor substrate 2)
- KCNE3 (potassium voltage-gated channel subfamily E regulatory subunit 3)
- KIT (KIT proto-oncogene, receptor tyrosine kinase)
- LCAT (lecithin-cholesterol acyltransferase)
- LCH
- LDLR (low density lipoprotein receptor)
- LEP (leptin)
- LEPR (leptin receptor)
- LIPA (lipase A, lysosomal acid type)
- LIPC (lipase C, hepatic type)
- LIPG (lipase G, endothelial type)
- LPIN1 (lipin 1)
- LPL (lipoprotein lipase)
- MAP3K1 (mitogen-activated protein kinase kinase kinase 1)
- MBTPS1 (membrane bound transcription factor peptidase, site 1)
- MIA2 (MIA SH3 domain ER export factor 2)
- MIER1 (MIER1 transcriptional regulator)
- MIR122 (microRNA 122)
- MRAP2 (melanocortin 2 receptor accessory protein 2)
- MTTP (microsomal triglyceride transfer protein)
- MYO6 (myosin VI)
- MYO7A (myosin VIIA)
- MYSM1 (Myb like, SWIRM and MPN domains 1)
- NCOA3 (nuclear receptor coactivator 3)
- NDST3 (N-deacetylase and N-sulfotransferase 3)
- NPC1L1 (NPC1 like intracellular cholesterol transporter 1)
- NR0B2 (nuclear receptor subfamily 0 group B member 2)
- NR1D1 (nuclear receptor subfamily 1 group D member 1)
- NRCAM (neuronal cell adhesion molecule)
- NSUN2 (NOP2/Sun RNA methyltransferase 2)
- OCA2 (OCA2 melanosomal transmembrane protein)
- OED
- P2RY13 (purinergic receptor P2Y13)
- PABPC4 (poly(A) binding protein cytoplasmic 4)
- PCSK9 (proprotein convertase subtilisin/kexin type 9)
- PEMT (phosphatidylethanolamine N-methyltransferase)
- PEX2 (peroxisomal biogenesis factor 2)
- PITPNM1 (phosphatidylinositol transfer protein membrane associated 1)
- PLA2G12B (phospholipase A2 group XIIB)
- PLTP (phospholipid transfer protein)
- PLVAP (plasmalemma vesicle associated protein)
- PNPLA2 (patatin like domain 2, triacylglycerol lipase)
- PPARA (peroxisome proliferator activated receptor alpha)
- PPARD (peroxisome proliferator activated receptor delta)
- PRKAB1 (protein kinase AMP-activated non-catalytic subunit beta 1)
- PRKCI (protein kinase C iota)
- PRLHR (prolactin releasing hormone receptor)
- RAPGEF3 (Rap guanine nucleotide exchange factor 3)
- REG3G (regenerating family member 3 gamma)
- RGS4 (regulator of G protein signaling 4)
- RORA (RAR related orphan receptor A)
- SAMD4A (sterile alpha motif domain containing 4A)
- SCARB1 (scavenger receptor class B member 1)
- SCP2 (sterol carrier protein 2)
- SERF1A (small EDRK-rich factor 1A)
- SIK3 (SIK family kinase 3)
- SIRT2 (sirtuin 2)
- SMPD1 (sphingomyelin phosphodiesterase 1)
- SOAT1 (sterol O-acyltransferase 1)
- SOAT2 (sterol O-acyltransferase 2)
- SPTLC2 (serine palmitoyltransferase long chain base subunit 2)
- SSTR1 (somatostatin receptor 1)
- TCF7 (transcription factor 7)
- TNFSF4 (TNF superfamily member 4)
- USH1C (USH1 protein network component harmonin)
- UTS2 (urotensin 2)
- VANGL2 (VANGL planar cell polarity protein 2)
- WHRN (whirlin)
- XPNPEP1 (X-prolyl aminopeptidase 1)

Gene set: abnormal circulating hdl cholesterol level
any anomaly in the amount in the blood of the small lipoprotein:cholesterol complex that transports cholesterol out of the arteries and to the liver for reprocessing or excretion (Mammalian Phenotype Ontology, MP_0000184)
Link: http://www.informatics.jax.org/searches/Phat.cgi?id=MP:0000184
